hypotrichosis 11
Mus musculus, Alliance of Genome Resources disease annotations

A hypotrichosis that has material basis in a autosomal dominant mutation of the SNRPE gene on chromosome 1q32.1.

Identifier: DOID:0110708
Synonyms: HYPT11; SNRPE-RELATED DISORDER
Parent terms: is a autosomal dominant disease; is a hypotrichosis
Evidence codes: IEA electronic annotation

Associated genes (1):
- Snrpe (small nuclear ribonucleoprotein E): implicated via orthology, IEA based on SNRPE (Hsa)
